regulation of viral life cycle
Rattus norvegicus, Gene Ontology annotations

Any process that modulates the frequency, rate or extent of viral life cycle.

Identifier: GO:1903900
Parent terms: is a regulation of viral process
Regulates: regulates viral life cycle
Child terms with annotated genes: regulation of viral genome replication (76); regulation of viral entry into host cell (11); regulation of intracellular transport of viral material (4); negative regulation of viral life cycle (9); positive regulation of viral life cycle (18)
Aspect: biological process
Evidence codes: ISO sequence orthology

Genes annotated directly (2):
- Apobec3 (apolipoprotein B mRNA editing enzyme catalytic subunit 3): acts upstream of or within, ISO
- Lamp3 (lysosome associated membrane protein 3): involved in, ISO

Further genes annotated to more specific terms (103):
Ch25h, Trim6, Oas1h, Rsad2, Kpna2l1, Lgals5, Trim62, Oas3, Mavs, Stau1, Slpi, Oas2, Mir24-2, Ifitm2, Dicer1, Ilf3, Srpk2, Nectin2, Ifnb1, Fam111a, Mx1, Larp1, Pde12, Banf1, Pkn2,
Hmga2, N4bp1, Clec4g, Oas1i, Plscr1, Notch1, Prox1, Tnf, Bsg, Fkbp6, Top2a, Setdb1, Mx2, Ppid, Tmprss4, Oas1b, Ddx5, Tyro3, Ppia, Trim28, Vps37b, Tsg101, Adar, Samhd1, Ppial4d,
Bst2, Rnasel, Oas1a, Ifitm3, Hs3st5, Ddx3x, Tarbp2, Aicda, Rad23a, Ppih, Anxa2, Oasl2, Acp2, Vapb, Trim15, Hmox1, Csnk2b, Eif2ak2, Axl, Ifitm1, Lgals1, Nr5a2, Oasl, Mir93, Top2b,
Shfl, Ark2n, Cnot7, Hacd3, Isg20, Mir24-1, Tmem39a, Bcl2, Adarb1, Srpk1, Kpna6, Gbp7, Isg15, Cd209d, Ccl5, Zc3hav1, Smpd1, Vps4a, Ifih1, Znfx1, P4hb, Kpna2, Pabpc1, Inpp5k, Ppie,
Oas1d, Ddb1, Fmr1
